Organism: Mus musculus
Source: miEAA, miRWalk GO mature

microRNAs (8):
- mmu-miR-126a-3p
- mmu-miR-126a-5p
- mmu-miR-155-5p
- mmu-miR-222-3p
- mmu-miR-9-5p
- mmu-miR-494-3p
- mmu-miR-149-5p
- mmu-miR-221-3p

microRNA set: GO0002573 myeloid leukocyte differentiation
